# Acute Intermittent Porphyria

Organism: Mus musculus
Source: PathWhiz, Enrichment Map gene sets
Note: members projected from human orthologs

Genes (15):
- Fech (ferrochelatase)
- Hmbs (hydroxymethylbilane synthase)
- Ppox (protoporphyrinogen oxidase)
- Alad (aminolevulinate, delta-, dehydratase)
- Gusb (glucuronidase, beta)
- Alas1 (aminolevulinic acid synthase 1)
- Flvcr2 (feline leukemia virus subgroup C cellular receptor 2)
- Uros (uroporphyrinogen III synthase)
- Cpox (coproporphyrinogen oxidase)
- Urod (uroporphyrinogen decarboxylase)
- Ftmt (ferritin mitochondrial)
- Cox15 (cytochrome c oxidase assembly protein 15)
- Blvra (biliverdin reductase A)
- Hmox1 (heme oxygenase 1)
- Cox10 (heme A:farnesyltransferase cytochrome c oxidase assembly factor 10)

Identifier: PW000174
